# Symmetrical Dyschromatosis Of Extremities

Organism: Homo sapiens
Source: Harmonizome dataset DisGeNET Gene-Disease Associations
Set type: disease
Association: gene-disease associations curated from genetic association studies
Measurement: genetic association by data aggregation from genome-wide association and other genetic association studies

Genes (20):
ABL1, ACE, ADA, ADAR, ANPEP, APCS, ARSH, BAG3, CHAF1A, COL18A1, CTR9, ELP1, GRB2, HTR2C, PIK3R4, RAB3GAP2, ROBO1, ROBO2, SH2D1A, TOR1A

Link: https://www.disgenet.org/browser/0/1/0/C0406775
